schwannomatosis 1
Homo sapiens, Rat Genome Database disease ontology annotations

A schwannomatosis that has material basis in germline heterozygous mutation in the SMARCB1 gene on chromosome 22q11.23.

Identifier: DOID:0070480
Synonyms: SMARCB1-related schwannomatosis; SWN1; SWNTS1
Parent terms: is a schwannomatosis
Evidence codes: IAGP association of genotype and phenotype

Genes annotated directly (3):
- NF2 (NF2, moesin-ezrin-radixin like (MERLIN) tumor suppressor): IAGP from ClinVar; IAGP from ClinVar PMID:25741868
- SMARCB1 (SWI/SNF related BAF chromatin remodeling complex subunit B1): IAGP from ClinVar; IAGP from ClinVar PMID:10521299; IAGP from ClinVar PMID:18072270; 6 more | susceptibility, IAGP from OMIM
- SMARCE1 (SWI/SNF related BAF chromatin remodeling complex subunit E1): IAGP from ClinVar PMID:25741868
